dTTP biosynthetic process
Xenopus tropicalis, Gene Ontology annotations

The chemical reactions and pathways resulting in the formation of dTTP, deoxyribosylthymine triphosphate.

Identifier: GO:0006235
Synonyms: dTTP anabolism; dTTP biosynthesis; dTTP formation; dTTP synthesis
Parent terms: is a deoxyribonucleoside triphosphate biosynthetic process; is a pyrimidine deoxyribonucleoside triphosphate biosynthetic process; is a pyrimidine deoxyribonucleotide biosynthetic process; is a dTTP metabolic process
Aspect: biological process
Evidence codes: IBA biological aspect of ancestor; IEA electronic annotation

Genes annotated directly (3):
- dtymk (deoxythymidylate kinase): involved in, IBA
- cmpk2 (cytidine monophosphate (UMP-CMP) kinase 2, mitochondrial): involved in, IBA
- tyms (thymidylate synthetase): acts upstream of or within, IEA
